# MAPKAPK2 (MAPK activated protein kinase 2)

Organism: Homo sapiens
Source: KEA3, GTEx.coexp library
Content: genes co-expressed with the kinase across GTEx samples

Co-expressed genes (300):
UQCRFS1, NUBP1, TMLHE, COMMD1, PTP4A3, UNC45B, LAMTOR5, PSMD7, EMC6, NDUFS6, ALPK2, KGD4, COX10, RRAD, RP9, ACTC1, SLC25A11, OGDH, MB, C19orf47, UQCRQ, GMPR, GOT2, MAPKAPK3, SDHA,
NDUFA1, IFRD2, GTF3A, DHRS7C, MRPL15, TECRL, MYO18B, MIMS1, HRC, SRL, NDUFA12, PLA2G15, MLIP, WIPI1, PRKAG1, OBSCN, PEBP4, GJA3, MRPS12, ZNF672, MRPS9, CSRP3, MAP2K3, TRPT1, NDUFS1,
NDUFV3, CCDC141, MLX, ABCB7, MYOM2, PRKAA2, HSPB7, CKMT2, SYNPO2L, SNRNP35, MYL12A, COPS5, MYL2, SLC35B1, FASTKD2, UBE2B, DAP3, HADHA, AK1, FBXO40, ASB10, PARVB, FHOD3, HAX1, ZNF106,
MRPL12, ESRRA, ARAF, PPP3CC, CASQ2, NPY6RP, TMOD1, CYC1, HHATL, AFG3L2, MRPS18B, OPA3, FILIP1, FASTKD4, SLC25A4, DMAC2, LMOD2, DCUN1D2, TNNT2, DUSP3, ANKRD1, USP28, SMYD2, NPLOC4, TNNC1,
PDHA1, SLC25A30, PTGES3L, PXDNL, ANKRD9, NMNAT1, FITM1, CMYA5, SGCG, HSPB2, PLPP7, ATP5MC1, MYBPC3, MTMR14, TCAP, SMYD1, PPP2R3B, COX5A, ECSIT, NKIRAS2, ADPRHL1, SLC41A1, ACTN2, LRRFIP2, IDH3A,
SPPL2A, EIF3K, ATP5PB, SDHB, PSME4, NDUFAB1, RILPL1, MTHFR, GYS1, MRPL46, TIMMDC1, LACTB, TIMM17B, CS, MDH2, TIMM8B, FXN, FAM78A, KLHL31, NDUFA6, NUDT22, PRKACA, TMED1, VCP, MYOZ2,
SCN5A, PKP2, SLC25A3, PSMC1, LDB3, TNIP2, CLIC5, HADHB, RRP12, DECR1, PACSIN3, NNT, COQ2, ATP5PF, PRADC1, MFN2, DNASE1L1, ALPK3, INTS12, NKX2-5, ATPAF2, POPDC2, MYOM1, COQ10A, MALSU1,
CHCHD10, COX7A1, MLYCD, MYH7B, PDLIM5, ACOT9, WDR77, MRPS7, GUCD1, JMJD6, CYCS, COX17, PMF1, NDUFB10, ATP5PD, FABP3, GNG5, FASTKD5, TNNI3, PANK4, HSPB3, SDHAF2, UBE2D3-AS1, LINC02517, BZW2,
PSMB6, MYLK3, STYXL2, ITGB1BP2, TRMT2B, TRIM54, NMRK2, IMMT, LAPTM4B, FLII, NDUFB11, CPT1B, STK40, IDH2, PPTC7, TANGO2, FITM2, RBM20, MYOM3, PSMD8, TMEM143, FUNDC2, EMC8, FH, PERM1,
EEFSEC, PLGRKT, UQCC5, MYPN, ATG4A, RILP, ECH1, TMEM11, MYH7, TADA2B, ATP5MC3, LINC00881, NRAP, CMC1, DLD, PDE7A, RAF1, ACO2, PROB1, RBM24, SPAG7, COX6B1, NAV2-AS2, CHCHD3, EIF1B,
RD3L, LINC02502, SLC35A4, LRRC2, ATP5F1C, HCCS, GPAT3, DLST, NDUFB4, UQCRHL, ARMH3, AKAP13, SMPX, XIRP1, LINC01128, NOAZFP, NDUFA9, TTN-AS1, UQCRC2, DHRSX, ARIH2, ETFA, NDUFV2, KRABD2, ST3GAL1,
RNFT1-DT, GTPBP8, NDUFB3, COX6A2, SNHG16, TMEM182, MTCP1, DOK7, PRUNE1, POLR3GL, UQCRC1, SLCO5A1, CYREN, COX7B, NDUFS2, UBE2D1, UQCR11, ATP2A2, MRPS23, AIFM1, LSMEM2, ETFDH, CRADD, ASB11, MYL3
